# GOBP_FIBROBLAST_PROLIFERATION

Organism: Homo sapiens
Source: MSigDB 2026.2.Hs, GO biological process

fibroblast proliferation

Members (66):
MED25, TP53INP1, DHX9, LIG4, DAB2IP, DDR2, S100A6, MIF, WNT5A, HTN3, PDGFB, CDC6, PEX2, BTC, TRIM32, AQP1, PML, NF1, CDC73, CCNA2, PARP10, CDKN1A, IL13, COL3A1, MIR17,
TP53, BMI1, SIRT6, LTA, MIR494, FTH1, ZNF416, FN1, GAS6, EMD, NLRC3, CD300A, WNT7B, AGT, SPHK1, CTNNB1, CD74, SKI, PDGFRA, ABL1, PDGFA, EREG, CDK6, B4GALT7, PAWR,
GSTP1, E2F1, MORC3, CDK4, IGF1, PLA2G1B, PDGFC, FBLN1, WNT1, CREB1, EGFR, WNT2, MYB, MYC, PDGFD, SFRP1

Exact source: GO:0048144
